# nuclear pre-replicative complex

Organism: Macaca mulatta
Source: Gene Ontology annotations
Aspect: cellular component
Evidence codes: IBA biological aspect of ancestor

A protein-DNA complex assembled at eukaryotic DNA replication origins during late mitosis and G1, allowing the origin to become competent, or 'licensed', for replication. The complex normally includes the origin recognition complex (ORC), Cdc6, Cdt1 and the MiniChromosome Maintenance (Mcm2-7) proteins.

Genes annotated directly (2):
- ORC3 (origin recognition complex subunit 3): part of, IBA
- WDR18 (WD repeat domain 18): part of, IBA

Identifier: GO:0005656
Synonyms: eukaryotic pre-replicative complex
Parent terms: is a pre-replicative complex; is a nuclear protein-containing complex; part of nucleoplasm
